# GPM6A

Organism: Homo sapiens
Source: miEAA, NPInter mature

microRNAs (150):
hsa-miR-30a-3p, hsa-miR-1291, hsa-miR-4311, hsa-miR-3163, hsa-miR-633, hsa-miR-569, hsa-miR-138-2-3p, hsa-miR-513b-5p, hsa-miR-28-3p, hsa-miR-129-2-3p, hsa-miR-579-3p, hsa-miR-142-3p, hsa-miR-379-3p, hsa-miR-320a-3p, hsa-miR-101-3p, hsa-miR-3120-3p, hsa-miR-20a-3p, hsa-miR-18b-3p, hsa-miR-507, hsa-miR-4257, hsa-miR-648, hsa-miR-493-3p, hsa-miR-181c-3p, hsa-miR-539-5p, hsa-miR-136-3p,
hsa-miR-23b-3p, hsa-miR-557, hsa-miR-587, hsa-miR-607, hsa-miR-938, hsa-miR-448, hsa-miR-641, hsa-miR-154-3p, hsa-miR-432-3p, hsa-miR-671-3p, hsa-miR-524-3p, hsa-miR-570-3p, hsa-miR-589-3p, hsa-miR-578, hsa-miR-616-3p, hsa-miR-130a-3p, hsa-miR-4256, hsa-miR-335-3p, hsa-miR-371a-3p, hsa-miR-223-3p, hsa-miR-23a-3p, hsa-miR-320b, hsa-miR-33b-3p, hsa-miR-33a-3p, hsa-miR-320d,
hsa-miR-205-3p, hsa-miR-186-3p, hsa-miR-340-3p, hsa-miR-514a-3p, hsa-miR-431-3p, hsa-miR-548w, hsa-miR-1253, hsa-miR-576-3p, hsa-miR-328-3p, hsa-miR-520d-3p, hsa-miR-548v, hsa-miR-9-3p, hsa-miR-548c-3p, hsa-miR-19b-1-5p, hsa-miR-7-1-3p, hsa-miR-181a-3p, hsa-miR-139-3p, hsa-miR-466, hsa-miR-1305, hsa-miR-551b-3p, hsa-miR-34c-3p, hsa-miR-3133, hsa-miR-548o-3p, hsa-miR-4262, hsa-miR-376c-3p,
hsa-miR-320c, hsa-miR-624-3p, hsa-miR-218-1-3p, hsa-miR-1279, hsa-miR-545-3p, hsa-miR-2054, hsa-miR-548b-3p, hsa-miR-105-3p, hsa-miR-373-3p, hsa-miR-1323, hsa-miR-586, hsa-miR-597-5p, hsa-miR-140-3p, hsa-miR-183-3p, hsa-miR-1276, hsa-miR-144-3p, hsa-miR-27a-3p, hsa-miR-514b-3p, hsa-miR-30e-3p, hsa-miR-548m, hsa-miR-1193, hsa-miR-15b-3p, hsa-miR-337-3p, hsa-miR-4310, hsa-miR-19a-3p,
hsa-miR-3129-5p, hsa-miR-7-2-3p, hsa-miR-155-3p, hsa-miR-26b-3p, hsa-miR-1179, hsa-miR-568, hsa-miR-450b-3p, hsa-miR-221-3p, hsa-miR-4282, hsa-miR-4252, hsa-miR-222-3p, hsa-miR-522-3p, hsa-miR-885-3p, hsa-miR-2276-3p, hsa-miR-18a-3p, hsa-miR-588, hsa-miR-181a-2-3p, hsa-miR-497-3p, hsa-miR-651-5p, hsa-miR-216b-5p, hsa-miR-593-3p, hsa-miR-1244, hsa-miR-494-3p, hsa-miR-148a-3p, hsa-miR-511-5p,
hsa-miR-181b-5p, hsa-miR-21-3p, hsa-miR-181d-5p, hsa-miR-148b-3p, hsa-miR-125b-2-3p, hsa-miR-380-3p, hsa-miR-590-3p, hsa-miR-487a-3p, hsa-miR-764, hsa-miR-152-3p, hsa-miR-708-3p, hsa-miR-3074-3p, hsa-miR-19b-2-5p, hsa-miR-30d-3p, hsa-miR-1206, hsa-miR-224-3p, hsa-miR-513a-3p, hsa-miR-759, hsa-miR-410-3p, hsa-miR-297, hsa-miR-802, hsa-miR-556-3p, hsa-miR-27b-3p, hsa-miR-485-3p, hsa-miR-548k
